Organism: Xenopus tropicalis
Source: Alliance of Genome Resources disease annotations
Evidence codes: IEA electronic annotation

Associated genes (64):
- bdkrb2 (bradykinin receptor B2): implicated via orthology, IEA based on Bdkrb2 (Rno)
- bnip3l (BCL2/adenovirus E1B 19kDa interacting protein 3-like): marker via orthology, IEA based on Bnip3l (Rno)
- casp1 (caspase 1): marker via orthology, IEA based on Casp12 (Rno)
- casp3.2 (caspase 3, gene 2): marker via orthology, IEA based on Casp3 (Rno)
- ccl5 (chemokine (C-C motif) ligand 5): implicated via orthology, IEA based on CCL5 (Hsa) | marker via orthology, IEA based on Ccl5 (Rno)
- cel.2 (carboxyl ester lipase, gene 2): implicated via orthology, IEA based on Cel (Mmu)
- cnr2 (cannabinoid receptor 2): marker via orthology, IEA based on Cnr2 (Rno)
- cpa1 (carboxypeptidase A1): implicated via orthology, IEA based on Cpa1 (Mmu)
- ctrb1.2 (chymotrypsinogen B1 gene 2): marker via orthology, IEA based on Ctrb1 (Rno)
- ctrb2.2 (chymotrypsinogen B2 gene 2): marker via orthology, IEA based on Ctrb1 (Rno)
- ctrl (chymotrypsin-like): marker via orthology, IEA based on Ctrb1 (Rno)
- ctsl (cathepsin L): marker via orthology, IEA based on Ctsl (Rno)
- dusp1 (dual specificity phosphatase 1): marker via orthology, IEA based on Dusp1 (Rno)
- dusp10 (dual specificity phosphatase 10, gene 1): marker via orthology, IEA based on Dusp10 (Rno)
- dusp6 (dual specificity phosphatase 6): marker via orthology, IEA based on Dusp6 (Rno)
- egf (epidermal growth factor): marker via orthology, IEA based on EGF (Hsa)
- egr1 (early growth response 1): marker via orthology, IEA based on Egr1 (Rno)
- fdx1 (ferredoxin 1): marker via orthology, IEA based on Fdx1 (Rno)
- fga (fibrinogen alpha chain): marker via orthology, IEA based on Fga (Rno)
- fgb (fibrinogen beta chain): marker via orthology, IEA based on Fgb (Rno)
- fgg (fibrinogen gamma chain): marker via orthology, IEA based on Fgg (Rno)
- hsp90ab1 (heat shock protein 90kDa alpha family class B member 1): marker via orthology, IEA based on Hsp90ab1 (Rno)
- htr2a (5-hydroxytryptamine (serotonin) receptor 2A, G protein-coupled): implicated via orthology, IEA based on Htr2a (Rno)
- ikbkg (inhibitor of nuclear factor kappa B kinase subunit gamma): implicated via orthology, IEA based on Ikbkg (Rno)
- il18 (interleukin 18 gene 1): marker via orthology, IEA based on Il18 (Rno)
- il1b (interleukin 1 beta): implicated via orthology, IEA based on Il1b (Rno)
- lepr (leptin receptor): implicated via orthology, IEA based on Lepr (Rno)
- LOC100485189 (trypsin): marker via orthology, IEA based on Klk1 (Rno)
- LOC100485347 (trypsin): marker via orthology, IEA based on Klk1 (Rno)
- LOC100485927 (toll-like receptor 2 type-2): marker via orthology, IEA based on Tlr2 (Rno)
- LOC100487533 (trypsin): marker via orthology, IEA based on Klk1 (Rno)
- LOC100494743 (intercellular adhesion molecule 5): marker via orthology, IEA based on ICAM1 (Hsa), Icam1 (Rno)
- LOC100494903 (intercellular adhesion molecule 5): marker via orthology, IEA based on ICAM1 (Hsa), Icam1 (Rno)
- LOC100494927 (serine protease inhibitor Kazal-type 1): implicated via orthology, IEA based on SPINK1 (Hsa)
- LOC100496716 (interleukin-18): marker via orthology, IEA based on Il18 (Rno)
- LOC100498083 (trypsin): implicated via orthology, IEA based on PRSS1 (Hsa)
- LOC101730924 (trypsin): implicated via orthology, IEA based on PRSS1 (Hsa)
- LOC101730988 (trypsin): implicated via orthology, IEA based on PRSS1 (Hsa)
- LOC101732654 (protegrin-3-like): marker via orthology, IEA based on Camp (Rno)
- LOC105945797 (trypsin): implicated via orthology, IEA based on PRSS1 (Hsa)
- LOC105946938 (interleukin-1 beta-like): implicated via orthology, IEA based on Il1b (Rno)
- LOC108644500 (intercellular adhesion molecule 3): marker via orthology, IEA based on Icam1 (Rno)
- LOC116406450 (trypsin-like): implicated via orthology, IEA based on PRSS1 (Hsa)
- LOC116412104 (trypsin-like): implicated via orthology, IEA based on PRSS1 (Hsa)
- LOC116412105 (trypsin-like): implicated via orthology, IEA based on PRSS1 (Hsa)
- LOC116412106 (trypsin-like): implicated via orthology, IEA based on PRSS1 (Hsa)
- LOC496623 (uncharacterized LOC496623): implicated via orthology, IEA based on PRSS1 (Hsa)
- met (MET proto-oncogene, receptor tyrosine kinase): marker via orthology, IEA based on Met (Rno)
- pdgfa (platelet derived growth factor subunit A): marker via orthology, IEA based on Pdgfa (Rno)
- pdgfb (platelet derived growth factor subunit B): marker via orthology, IEA based on PDGFB (Hsa)
- pparg (peroxisome proliferator activated receptor gamma): implicated via orthology, IEA based on Pparg (Rno)
- prss1 (serine protease 1): marker via orthology, IEA based on Prss2 (Rno) | implicated via orthology, IEA based on PRSS1 (Hsa)
- prss2 (serine protease 2): implicated via orthology, IEA based on PRSS1 (Hsa)
- prtn3 (proteinase 3): implicated via orthology, IEA based on Elane (Rno)
- sell (selectin L): marker via orthology, IEA based on Sell (Rno)
- serpina1 (serpin peptidase inhibitor, clade A (alpha-1 antiproteinase, antitrypsin), member 1): marker via orthology, IEA based on Serpina1 (Rno)
- smo (smoothened, frizzled class receptor): marker via orthology, IEA based on Smo (Rno)
- tacr1 (tachykinin receptor 1): implicated via orthology, IEA based on Tacr1 (Rno)
- tbxa2r (thromboxane A2 receptor): implicated via orthology, IEA based on Tbxa2r (Rno)
- tlr2 (toll like receptor 2): marker via orthology, IEA based on Tlr2 (Rno)
- tlr3 (toll like receptor 3): marker via orthology, IEA based on Tlr3 (Rno)
- try10 (trypsin 10): marker via orthology, IEA based on Prss2 (Rno) | implicated via orthology, IEA based on PRSS1 (Hsa)
- vcam1 (vascular cell adhesion molecule 1): marker via orthology, IEA based on VCAM1 (Hsa)
- xdh (xanthine dehydrogenase): marker via orthology, IEA based on Xdh (Rno)

Further genes annotated to more specific terms (73):
ptafr, birc5, cxcl2, vwf, tbxas1, cxcl8b.2, il6, mdm2, pdx1, lep, dmbt1l, apoa4, arg1, bcl2l1, rnf2, dll1, col1a1, gli1, tnf, serpine1, adcyap1, ca2, hspa5, f3, bad,
serpinf2, nfkbia, cdkn1a, cd59, becn1, mif, nqo1, tlr9, selp, kit, kmo, tnfrsf1a, f7, bmi1, hmgb1, cxcl8a.2, rela, irf9, ugt1a1, jag1, cygb, gpr50, cck, gss, serpinc1,
ca1, cftr, ifng, il10, ptch1, cbs, serpinf1, tgfb1, calcb, ctsb, ctrc, proc, ngfr, ngf, nos2, mhc2-dab, kras, mmp2, jak1, btg2, nos1, ednra, atp2a2

Disease: pancreatitis
A pancreas disease that is characterized by inflammation of the pancreas.
Identifier: DOID:4989
Synonyms: pancreatitides
Parent terms: is a pancreas disease; is a Inflammation
Child terms with annotated genes: chronic pancreatitis (37); acute pancreatitis (62); alcoholic pancreatitis (5)
